Organism: Drosophila melanogaster
Source: Gene Ontology annotations
Aspect: biological process
Evidence codes: IEA electronic annotation

Genes annotated directly (1):
- Nos (Nitric oxide synthase): involved in, IEA

Further genes annotated to more specific terms (28):
SclA, Ctr1A, for, how, Acer, rsh, KCNQ, FMRFa, Clk, tim, up, Psn, Ms, pain, eag, cac, AstC, Proc, Ork1, Shab, cyc, CCAP, SclB, Fkbp12, Crz,
Trhn, Sox102F, fh

GO term: regulation of blood circulation
Any process that modulates the frequency, rate or extent of blood circulation.
Identifier: GO:1903522
Parent terms: is a regulation of system process
Regulates: regulates blood circulation
Child terms with annotated genes: regulation of heart contraction (29); negative regulation of blood circulation (3); positive regulation of blood circulation (6)
